Relations of Homo sapiens VIM in curated interaction databases, through Pathway Commons (part 1 of 2)

VIM interacts with AAK1 (BioGRID) [PMID 34079125]; AAR2 (BioGRID) [PMID 28515276]; ABAT (BIND) [PMID 15383276]; ABCA10 (HPRD) [PMID 16169070]; ABCE1 (BioGRID) [PMID 25659154]; ABL2 (BioGRID) [PMID 34079125]; ABLIM1 (IntAct/BioGRID/HPRD) [PMID 16189514, 34079125]; ACAT1 (BioGRID) [PMID 33961781]; ACE2 (IntAct/BioGRID) [PMID 26801988, 35078919, 36057605]; ACTA1 (BioGRID) [PMID 11441066]; ACTB (IntAct/HPRD) [PMID 15047060, 16944923]; ACTG1 (BioGRID) [PMID 23160995]; ACTN1 (BioGRID) [PMID 35831314]; ACTN4 (HPRD) [PMID 16944923]; ADAL (IntAct) [PMID 32814053]; ADPRH (BIND) [PMID 15383276]; ADRA1A (IntAct/BioGRID) [PMID 30021884]; ADRM1 (BioGRID) [PMID 35831314]; ADSS2 (BIND) [PMID 15383276]; AGGF1 (IntAct) [PMID 32814053]; AGPAT1 (BioGRID) [PMID 33961781]; AGR2 (BioGRID) [PMID 30575818]; AGRN (BioGRID) [PMID 29872149]; AHCTF1 (IntAct/BioGRID) [PMID 30021884]; AHR (BioGRID) [PMID 27752740].
VIM interacts with AHSA1 (BioGRID) [PMID 26693507]; AIMP2 (BioGRID) [PMID 35546148]; AK2 (IntAct) [PMID 32814053]; AKT1 (IntAct/BioGRID) [PMID 20856200]; AKT2 (IntAct/BioGRID) [PMID 20856200]; ALAS2 (BIND) [PMID 15383276]; ALK (BioGRID) [PMID 16105984]; ALPL (BIND) [PMID 15383276]; AMPD2 (IntAct/BioGRID) [PMID 30021884]; ANGPT2 (IntAct/BioGRID) [PMID 30021884]; ANKLE2 (BioGRID) [PMID 34079125]; ANKRD35 (IntAct/BioGRID) [PMID 21900206]; ANKRD55 (BioGRID) [PMID 31620119]; ANLN (BioGRID) [PMID 31586073]; ANXA1 (IntAct) [PMID 15047060]; ANXA2 (IntAct) [PMID 15047060]; ANXA6 (IntAct/HPRD) [PMID 15047060, 16944923]; ANXA7 (IntAct/BioGRID) [PMID 21900206]; APIP (IntAct/BioGRID/HPRD) [PMID 16189514]; APLP1 (IntAct/BioGRID) [PMID 21900206]; APP (BioGRID) [PMID 21832049]; ARCN1 (BioGRID) [PMID 34079125]; ARFGAP2 (BioGRID) [PMID 34079125]; ARFGAP3 (BioGRID) [PMID 34079125]; ARHGAP24 (BioGRID) [PMID 36168627].
VIM interacts with ARL8A (BioGRID) [PMID 35844135]; ARMC12 (BioGRID) [PMID 30026490]; ARMC7 (IntAct/BioGRID) [PMID 32296183]; ARMCX2 (BIND/IntAct/BioGRID/HPRD) [PMID 15383276]; ARRB1 (IntAct/BioGRID) [PMID 17620599]; ARRB2 (IntAct/BioGRID) [PMID 17620599]; ASB15 (BioGRID) [PMID 24337577]; ASB16 (BioGRID) [PMID 24337577]; ASB2 (BioGRID) [PMID 24337577]; ASB9 (BioGRID) [PMID 24337577]; ASCC3 (IntAct/BioGRID) [PMID 30021884]; ASCL4 (IntAct) [PMID 32814053]; ASXL1 (BioGRID) [PMID 36180891]; ASXL2 (BioGRID) [PMID 36180891]; ATF2 (BIND/IntAct/BioGRID) [PMID 15546613, 22304920]; ATN1 (BioGRID/HPRD) [PMID 16169070]; ATP5F1A (IntAct) [PMID 15047060]; ATP6AP2 (BioGRID) [PMID 33961781]; ATXN10 (IntAct) [PMID 32814053]; ATXN3 (BioGRID) [PMID 30455355]; AURKB (BioGRID) [PMID 31586073]; B3GNT2 (BioGRID) [PMID 33961781]; BAG1 (BioGRID) [PMID 34428256]; BAG3 (BioGRID) [PMID 23824909, 34079125]; BAG4 (BioGRID) [PMID 34133714].
VIM interacts with BAP1 (BioGRID) [PMID 35446349]; BASP1 (BioGRID) [PMID 26344197]; BCAP31 (BioGRID) [PMID 31588230]; BCAS3 (IntAct/BioGRID) [PMID 22300583, 34240781]; BCAS4 (BioGRID) [PMID 34240781]; BECN1 (IntAct/DIP/BioGRID) [PMID 23112296, 31272261]; BFSP1 (BioGRID/HPRD) [PMID 1478967, 1918147]; BGLT3 (BioGRID) [PMID 32347575]; BHLHE40 (IntAct/BioGRID/HPRD) [PMID 16169070]; BICD1 (BioGRID) [PMID 34079125]; BICD2 (BioGRID) [PMID 34079125]; BIRC3 (BioGRID) [PMID 30948266]; BLK (IntAct/BioGRID) [PMID 31980649]; BRAF (BioGRID) [PMID 27034005]; BRAP (BioGRID) [PMID 35831314]; BRD1 (IntAct/BioGRID/HPRD) [PMID 16169070]; BRD4 (BioGRID) [PMID 31239290]; BRD7 (BioGRID) [PMID 30940648]; BTF3 (BioGRID) [PMID 33644029]; BTRC (BioGRID) [PMID 36199071]; BYSL (IntAct/BioGRID) [PMID 32296183]; C18orf21 (BioGRID) [PMID 33961781]; C1orf198 (BioGRID) [PMID 34079125]; C1orf216 (IntAct) [PMID 32814053]; C2CD6 (IntAct/BioGRID/HPRD) [PMID 16189514].
VIM interacts with C3orf62 (BioGRID) [PMID 33961781]; CAD (BioGRID) [PMID 35831314]; CALCOCO2 (BioGRID) [PMID 30309841]; CALD1 (BioGRID) [PMID 35271311]; CALM1 (BioGRID) [PMID 35271311]; CALM2 (BioGRID) [PMID 35271311]; CALM3 (BioGRID) [PMID 35271311]; CAMK2A (IntAct) [PMID 32814053]; CAMK2D (HPRD) [PMID 10852918]; CAMKK2 (IntAct/BioGRID) [PMID 30021884]; CAMSAP3 (BioGRID) [PMID 34079125]; CAPN1 (BIND/IntAct/BioGRID/HPRD) [PMID 12358155, 28514442]; CAPZB (BioGRID) [PMID 35271311]; CASP3 (BioGRID/HPRD) [PMID 10469173, 18723680]; CASP6 (HPRD) [PMID 11514563]; CASP7 (BioGRID/HPRD) [PMID 10469173, 18723680]; CASP8 (IntAct/BioGRID/HPRD) [PMID 11423904, 16169070]; CASP9 (HPRD) [PMID 11514563]; CBL (BioGRID) [PMID 21203488, 34079125]; CBX8 (IntAct/BioGRID) [PMID 32296183]; CC2D1A (BioGRID) [PMID 34079125]; CCAT1 (BioGRID) [PMID 34431227]; CCDC120 (IntAct) [PMID 32814053]; CCDC138 (BioGRID) [PMID 34079125]; CCDC187 (BioGRID) [PMID 32296183].
VIM interacts with CCDC50 (BioGRID) [PMID 34079125]; CCDC85C (BioGRID) [PMID 34079125]; CCND1 (BioGRID) [PMID 21654808]; CCNF (BioGRID) [PMID 36114006]; CCP110 (BioGRID) [PMID 34079125]; CCR1 (BioGRID) [PMID 33961781]; CCSER2 (BioGRID) [PMID 34079125]; CCT6A (BioGRID) [PMID 22939629]; CD177 (IntAct) [PMID 21193407]; CD300LD (IntAct/BioGRID) [PMID 30021884]; CD4 (IntAct/BioGRID) [PMID 15047060]; CD81 (IntAct) [PMID 32900848]; CDC5L (IntAct/BioGRID) [PMID 20467437]; CDC73 (BioGRID) [PMID 27462432]; CDH5 (BioGRID/HPRD) [PMID 12003790]; CDK1 (HPRD) [PMID 7983050]; CDK2 (BioGRID) [PMID 21319273]; CDK9 (BioGRID) [PMID 26209609]; CDKN1A (IntAct/BioGRID) [PMID 21900206]; CENPU (IntAct/BioGRID) [PMID 30021884]; CEP126 (IntAct/HPRD) [PMID 15383276]; CEP128 (IntAct/BioGRID) [PMID 30021884]; CEP131 (BioGRID) [PMID 34079125]; CEP41 (BioGRID) [PMID 34079125]; CEP44 (BioGRID) [PMID 34079125].
VIM interacts with CEP85 (BioGRID) [PMID 34079125]; CERS2 (BioGRID) [PMID 33961781]; CERS3 (BioGRID) [PMID 33961781]; CFTR (IntAct/BioGRID) [PMID 22038833, 26618866, 36012204]; CHD3 (BIND/IntAct/BioGRID/HPRD) [PMID 15383276, 28977666]; CHD4 (BioGRID) [PMID 28977666]; CHFR (BioGRID) [PMID 19182791]; CHMP4B (BioGRID) [PMID 31586073]; CIAO2B (IntAct) [PMID 32814053]; CIC (BioGRID) [PMID 29844126]; CIT (BioGRID) [PMID 31586073]; CLCN2 (BioGRID) [PMID 33961781]; CLEC14A (BioGRID) [PMID 23979707]; CLTC (BioGRID) [PMID 35831314]; CNKSR2 (IntAct/BioGRID) [PMID 30021884]; CNTRL (IntAct/BioGRID) [PMID 26638075]; COPS5 (IntAct/BioGRID) [PMID 21145461]; COPS6 (BIND/IntAct/HPRD) [PMID 15383276]; COPS8 (BioGRID) [PMID 22863883]; CPEB4 (BioGRID) [PMID 26546435]; CPSF6 (BioGRID) [PMID 35831314]; CRCT1 (IntAct/BioGRID/HPRD) [PMID 16169070]; CREB1 (IntAct/BioGRID/HPRD) [PMID 16169070]; CREB3 (HPRD) [PMID 15383276]; CRMP1 (BIND/IntAct/BioGRID/HPRD) [PMID 15383276, 21900206].
VIM interacts with CRYBG1 (BioGRID) [PMID 34079125]; CT55 (IntAct/BioGRID) [PMID 32296183]; CTBP1 (IntAct) [PMID 31041561]; CTNNB1 (BIND) [PMID 15592430, 15829968]; CTSA (IntAct/BioGRID) [PMID 27173435]; CTTN (BioGRID) [PMID 35271311]; CUL1 (IntAct/BioGRID) [PMID 21145461]; CUL3 (IntAct/BioGRID) [PMID 21145461, 35563538]; CUL4B (BioGRID) [PMID 28225217]; CWF19L2 (IntAct/BioGRID) [PMID 25416956]; CYLD (BioGRID) [PMID 27591049, 31067453]; CYP3A43 (BioGRID) [PMID 33961781]; DCTN1 (BioGRID/HPRD) [PMID 14600259, 33961781]; DDOST (IntAct/BioGRID) [PMID 26496610]; DDRGK1 (BioGRID) [PMID 32807901]; DDX24 (BioGRID) [PMID 35864588]; DDX3X (IntAct) [PMID 15047060]; DDX5 (IntAct) [PMID 15047060]; DEFB1 (HPRD) [PMID 15383276]; DES (IntAct/BioGRID) [PMID 27107012, 28514442, 32296183, 33961781]; DFFB (IntAct/BioGRID) [PMID 30021884]; DHRS2 (IntAct) [PMID 15047060]; DIPK1B (IntAct/BioGRID) [PMID 30021884]; DIS3L2 (IntAct/BioGRID/HPRD) [PMID 16169070]; DKK2 (BioGRID) [PMID 33961781].
VIM interacts with DNM1L (HPRD) [PMID 15383276]; DNMBP (BioGRID) [PMID 34079125]; DOCK10 (IntAct/BioGRID) [PMID 30021884]; DOCK4 (BioGRID) [PMID 34079125]; DPPA4 (IntAct/BioGRID/HPRD) [PMID 16169070]; DSCAM (IntAct) [PMID 35914814]; DSP (BioGRID/HPRD) [PMID 9261168, 34079125]; DUX4 (IntAct/BioGRID) [PMID 26816005]; DVL2 (BioGRID) [PMID 36398662]; DYNLL1 (HPRD) [PMID 14760703]; DYNLT1 (IntAct/BioGRID) [PMID 27173435]; DYNLT2B (IntAct/BioGRID) [PMID 27173435]; DYRK2 (IntAct) [PMID 32707033]; E2F1 (BIND) [PMID 10766737, 11799067]; E2F3 (BIND) [PMID 10766737]; E2F4 (BIND) [PMID 10766737, 11799067, 15525513, 15782160]; ECT2 (BioGRID) [PMID 31586073]; EEF1B2 (IntAct) [PMID 15047060]; EEF1D (BioGRID) [PMID 22863883, 33029523]; EFTUD2 (BioGRID) [PMID 28515276]; EGFL8 (BioGRID) [PMID 33961781]; EGFR (BioGRID) [PMID 26320552]; EIF3B (IntAct) [PMID 15047060]; EIF3C (IntAct) [PMID 15047060]; EIF3D (IntAct) [PMID 15047060].
VIM interacts with EIF3E (IntAct) [PMID 15047060]; EIF3F (BioGRID) [PMID 31527668]; EIF3I (IntAct) [PMID 15047060]; EIF3K (IntAct) [PMID 15047060]; EIF3M (IntAct) [PMID 15047060]; EIF4A2 (IntAct) [PMID 15047060]; EIF4A3 (BioGRID) [PMID 23084401]; EIF4G1 (BioGRID) [PMID 35831314]; EIF4H (BioGRID) [PMID 34079125]; EMC2 (BioGRID) [PMID 27342126]; ENO1 (IntAct) [PMID 15047060]; ENTR1 (IntAct/BioGRID/HPRD) [PMID 16169070, 34079125]; EPPK1 (IntAct/BioGRID) [PMID 28514442, 33961781, 34079125, 35271311]; ESR2 (IntAct/BioGRID) [PMID 21182203, 21951318]; ESRP1 (IntAct) [PMID 32814053]; ESS2 (IntAct/BioGRID) [PMID 21900206, 34133714]; EXOSC7 (BioGRID) [PMID 34133714]; EZH2 (BioGRID) [PMID 36517590]; FABP4 (IntAct/BioGRID/HPRD) [PMID 16169070, 21900206]; FAM107A (IntAct/BioGRID/HPRD) [PMID 16189514]; FAM118B (IntAct/BioGRID) [PMID 21900206]; FAM161A (IntAct/BioGRID) [PMID 32296183]; FAM163A (IntAct) [PMID 32814053]; FAM83B (BioGRID) [PMID 34079125]; FAM83G (BioGRID) [PMID 34079125].
VIM interacts with FAM83H (BioGRID) [PMID 34079125]; FANCD2 (BioGRID) [PMID 31180492]; FANCG (IntAct) [PMID 32814053]; FARSB (IntAct) [PMID 15047060]; FBXO25 (BioGRID) [PMID 20473970]; FBXO6 (BioGRID) [PMID 22268729]; FLNA (HPRD) [PMID 16944923]; FLOT1 (IntAct/BioGRID) [PMID 26496610]; FN1 (BioGRID) [PMID 19738201]; FNDC3A (BioGRID) [PMID 32963011]; FOLR1 (BioGRID) [PMID 34185411]; FOXK1 (BioGRID) [PMID 22863883]; FUBP1 (IntAct/BioGRID) [PMID 16169070]; FXR1 (IntAct/BioGRID) [PMID 21653829]; FXR2 (IntAct/BioGRID) [PMID 21653829]; FZR1 (BioGRID) [PMID 33306668]; GABARAP (IntAct) [PMID 20562859]; GABARAPL1 (IntAct) [PMID 20562859]; GABARAPL2 (IntAct) [PMID 20562859]; GADD45A (IntAct/BioGRID) [PMID 21900206]; GAN (IntAct/BioGRID) [PMID 26460568, 28514442, 31944090, 33961781]; GAPDH (IntAct) [PMID 15047060]; GCFC2 (IntAct/BioGRID) [PMID 30021884]; GEM (IntAct/BioGRID) [PMID 32296183]; GFAP (IntAct/BioGRID/HPRD) [PMID 16189514, 28514442, 32296183, 32814053, 33961781, 34079125].
VIM interacts with GLB1 (IntAct/BioGRID) [PMID 27173435]; GLDC (BioGRID) [PMID 34244482]; GLIPR1L2 (IntAct) [PMID 32814053]; GNAI2 (IntAct) [PMID 15047060]; GNS (BioGRID) [PMID 35831314]; GOLGA4 (BioGRID) [PMID 35831314]; GOPC (IntAct/BioGRID/HPRD) [PMID 16189514]; GRB2 (IntAct/BioGRID) [PMID 21988832]; GRIA4 (BioGRID) [PMID 20131911]; GRK2 (BioGRID) [PMID 34079125]; GRN (IntAct) [PMID 26370502]; GSK3B (IntAct/BioGRID) [PMID 21900206]; GXYLT1 (IntAct/BioGRID) [PMID 28514442]; H2AC4 (BioGRID) [PMID 27248496]; H2AC8 (BioGRID) [PMID 27248496]; H2BC10 (IntAct) [PMID 15047060]; H2BC3 (BioGRID) [PMID 27248496]; H2BC4 (IntAct) [PMID 15047060]; H2BC6 (IntAct) [PMID 15047060]; H2BC7 (IntAct) [PMID 15047060]; H2BC8 (IntAct) [PMID 15047060]; H4C1 (BioGRID) [PMID 27248496, 30804502]; H4C11 (BioGRID) [PMID 27248496, 30804502]; H4C12 (BioGRID) [PMID 27248496, 30804502]; H4C13 (BioGRID) [PMID 27248496, 30804502].
VIM interacts with H4C14 (BioGRID) [PMID 27248496, 30804502]; H4C15 (BioGRID) [PMID 27248496, 30804502]; H4C16 (BioGRID) [PMID 27248496, 30804502]; H4C2 (BioGRID) [PMID 27248496, 30804502]; H4C3 (BioGRID) [PMID 27248496, 30804502]; H4C4 (BioGRID) [PMID 27248496, 30804502]; H4C5 (BioGRID) [PMID 27248496, 30804502]; H4C6 (BioGRID) [PMID 27248496, 30804502]; H4C8 (BioGRID) [PMID 27248496, 30804502]; H4C9 (BioGRID) [PMID 27248496, 30804502]; HABP4 (IntAct/BioGRID/HPRD) [PMID 16169070]; HAP1 (BioGRID/HPRD) [PMID 15383276]; HDAC1 (BioGRID) [PMID 20585571]; HDAC6 (BioGRID) [PMID 35676659]; HDLBP (BioGRID) [PMID 36244648]; HEXIM1 (BioGRID) [PMID 29845934]; HEY1 (BioGRID) [PMID 27129302]; HGS (BioGRID) [PMID 34079125]; HMG20B (IntAct/BioGRID/HPRD) [PMID 16169070, 22939629]; HMGB1 (BioGRID) [PMID 35831314]; HNF1A (BioGRID) [PMID 18160415]; HNRNPA1 (IntAct) [PMID 15047060]; HNRNPA2B1 (IntAct) [PMID 15047060]; HNRNPD (IntAct) [PMID 15047060]; HNRNPF (BioGRID) [PMID 35831314].
VIM interacts with HNRNPH1 (IntAct) [PMID 15047060]; HOOK1 (BioGRID) [PMID 34079125]; HSFY1 (IntAct) [PMID 32814053]; HSFY2 (IntAct) [PMID 32814053]; HSP90AA1 (IntAct/BioGRID) [PMID 15047060, 35163593]; HSP90AB1 (IntAct) [PMID 15047060]; HSPA1A (BioGRID) [PMID 32687490]; HSPA1B (BioGRID) [PMID 32687490]; HSPA5 (IntAct/BioGRID) [PMID 27173435, 36042349]; HSPA7 (BioGRID) [PMID 32687490]; HSPA8 (IntAct/BioGRID) [PMID 15047060, 32687490]; HSPB1 (IntAct/BioGRID) [PMID 25277244]; HSPBP1 (BioGRID) [PMID 35271311]; HSPD1 (IntAct) [PMID 15047060]; HSPH1 (BioGRID) [PMID 35831314]; HTRA2 (BioGRID) [PMID 17266347]; HTRA3 (IntAct) [PMID 29477555]; HTT (IntAct/BioGRID) [PMID 25959826, 32814053]; HYPK (BioGRID) [PMID 23272104]; IDE (IntAct/BioGRID) [PMID 28514442, 33961781]; IDI2-AS1 (IntAct/BioGRID) [PMID 30021884]; IFFO1 (BioGRID) [PMID 34079125]; IFT74 (BioGRID) [PMID 34079125]; IKBKB (BioGRID) [PMID 22536447]; IKBKG (IntAct) [PMID 14743216].
VIM interacts with INA (IntAct/BioGRID) [PMID 28514442, 33961781, 34079125, 35271311]; INCA1 (IntAct) [PMID 32814053]; ING5 (BIND/IntAct/BioGRID/HPRD) [PMID 15383276]; IP6K1 (IntAct/BioGRID) [PMID 32296183]; IQGAP1 (BioGRID) [PMID 35831314]; IRAK1 (BioGRID) [PMID 34079125]; IRF9 (HPRD) [PMID 15383276]; ISG15 (BioGRID) [PMID 16009940, 33024031]; ITGA4 (BioGRID) [PMID 22623428]; ITGB3 (BioGRID) [PMID 18840708]; ITGB4 (HPRD) [PMID 12441134]; IVNS1ABP (IntAct/BioGRID) [PMID 16169070]; JUN (BIND/IntAct) [PMID 15546613, 16007074, 25609649]; KARS1 (IntAct/BioGRID) [PMID 21900206]; KAT5 (BIND) [PMID 15829968]; KAT6A (BioGRID) [PMID 36180891]; KAT7 (BIND/IntAct/BioGRID/HPRD) [PMID 15383276, 16169070, 16189514, 21900206]; KCTD9 (BioGRID) [PMID 36055981]; KDM4C (BioGRID) [PMID 33558705]; KIAA0408 (IntAct/BioGRID/HPRD) [PMID 16189514, 32814053]; KIAA1217 (BioGRID) [PMID 34079125]; KIAA1549 (BioGRID) [PMID 27034005]; KIAA1671 (BioGRID) [PMID 34079125]; KIF14 (BioGRID) [PMID 31586073, 34079125]; KIF15 (IntAct/BioGRID/HPRD) [PMID 16169070].
VIM interacts with KIF20A (BioGRID) [PMID 31586073]; KIF20B (IntAct/BioGRID) [PMID 30021884]; KIF23 (BioGRID) [PMID 31586073]; KIF5B (BioGRID) [PMID 35831314]; KIF7 (BioGRID) [PMID 34079125]; KIF9 (IntAct/BioGRID) [PMID 32296183]; KIFC3 (IntAct/BioGRID) [PMID 32296183]; KLF11 (IntAct) [PMID 32814053]; KLHL20 (BioGRID) [PMID 33961781]; KLK10 (BioGRID) [PMID 33961781]; KPNA2 (BioGRID) [PMID 35831314]; KPNB1 (IntAct) [PMID 15047060]; KRT1 (HPRD) [PMID 16944923]; KRT10 (HPRD) [PMID 16944923]; KRT17 (BioGRID) [PMID 29859926]; KRT18 (IntAct/DIP/BioGRID) [PMID 23112296, 30021884, 34079125]; KRT19 (BioGRID) [PMID 34079125]; KRT20 (IntAct/BioGRID/HPRD) [PMID 16189514, 25416956, 31515488, 32296183]; KRT75 (IntAct/BioGRID) [PMID 32296183]; KRT8 (IntAct/BioGRID/HPRD) [PMID 15846844, 16944923, 30021884, 34079125]; LAMTOR1 (IntAct) [PMID 32814053]; LARP1 (BioGRID) [PMID 35831314]; LARP7 (BioGRID) [PMID 26725010]; LARS1 (IntAct/BioGRID) [PMID 30021884]; LASP1 (IntAct/BioGRID) [PMID 32814053, 34079125].
VIM interacts with LCK (IntAct) [PMID 15047060]; LDHB (BioGRID) [PMID 34079125]; LGALS14 (IntAct/BioGRID) [PMID 32296183]; LGALS3 (BioGRID) [PMID 24755837]; LGALS9 (BioGRID) [PMID 31995728]; LHPP (BioGRID) [PMID 33948363]; LIAT1 (IntAct) [PMID 32814053]; LIMD1 (BioGRID) [PMID 34079125]; LINC01554 (BioGRID) [PMID 30809309]; LMNB1 (BioGRID) [PMID 11441066, 35271311]; LMO7 (BioGRID) [PMID 34079125]; LORICRIN (IntAct/BioGRID/HPRD) [PMID 16169070]; LOXL2 (IntAct) [PMID 31911079]; LPP (BioGRID) [PMID 34079125]; LRIF1 (BioGRID/HPRD) [PMID 16169070]; LRPPRC (IntAct) [PMID 15047060]; LRRK2 (IntAct/BioGRID) [PMID 17400507, 19826009, 31046837]; LUZP1 (BioGRID) [PMID 34079125]; LY6D (BioGRID) [PMID 33961781]; LZTS2 (BioGRID) [PMID 34079125]; MAD1L1 (IntAct) [PMID 27107012]; MAFG (IntAct/BioGRID/HPRD) [PMID 16169070]; MAGEE2 (IntAct/BioGRID) [PMID 30021884]; MAGOH (IntAct/BioGRID) [PMID 23084401]; MAN2A2 (IntAct/BioGRID/HPRD) [PMID 16169070].
VIM interacts with MAP1B (BioGRID) [PMID 35777956]; MAP1LC3A (IntAct) [PMID 20562859]; MAP1LC3B (IntAct/BioGRID) [PMID 20562859, 31006538]; MAP2K5 (IntAct/BioGRID) [PMID 30021884]; MAP3K1 (IntAct) [PMID 14743216]; MAP3K3 (IntAct) [PMID 14743216]; MAP7D3 (BioGRID) [PMID 34079125]; MAPK3 (BioGRID) [PMID 35831314]; MAPK6 (IntAct/BioGRID) [PMID 26972000]; MAPRE1 (BioGRID) [PMID 34079125, 35271311]; MAPT (IntAct) [PMID 35063084]; MBD2 (BIND) [PMID 14633992]; MBD3 (BIND) [PMID 14633992]; MBIP (IntAct) [PMID 32814053]; MBNL1 (BioGRID) [PMID 33961781]; MCM2 (BioGRID) [PMID 25963833]; MCM5 (BioGRID) [PMID 25963833]; MCPH1 (BioGRID) [PMID 29150431]; MEGF10 (BioGRID) [PMID 17643423]; MEIKIN (IntAct/BioGRID) [PMID 30021884]; MEN1 (BIND/BioGRID/HPRD) [PMID 12169273]; MEPCE (IntAct/BioGRID) [PMID 30021884]; METTL14 (IntAct/BioGRID) [PMID 29507755]; METTL3 (IntAct/BioGRID) [PMID 29507755]; MGMT (BioGRID) [PMID 16226712].
VIM interacts with MICAL1 (BioGRID/HPRD) [PMID 11827972, 30267961]; MME (IntAct) [PMID 15047060]; MOSPD2 (IntAct) [PMID 29858488]; MRPL44 (IntAct/BioGRID/HPRD) [PMID 16169070, 21900206]; MSX2 (BioGRID) [PMID 35356984]; MTA1 (IntAct/BioGRID) [PMID 26496610]; MTCL2 (BioGRID) [PMID 34079125]; MTDH (BioGRID) [PMID 22199357]; MTF1 (BioGRID) [PMID 28416769]; MYC (BioGRID) [PMID 29467282, 35013218, 36424410]; MYCN (BioGRID) [PMID 35013218]; MYH9 (BioGRID) [PMID 35831314]; MYL12A (IntAct/BioGRID) [PMID 15047060, 35831314]; MYL6 (IntAct) [PMID 15047060]; MYOC (BioGRID) [PMID 16289162]; NAA40 (BioGRID) [PMID 33916271]; NAALADL1 (HPRD) [PMID 16169070]; NAT10 (IntAct/BioGRID) [PMID 26496610, 33961781]; NAV1 (BioGRID) [PMID 34079125]; NBDY (IntAct) [PMID 27918561]; NCBP3 (IntAct) [PMID 32960270]; NCF1 (BioGRID) [PMID 33961781]; NCL (IntAct) [PMID 15047060]; NCR1 (IntAct) [PMID 17056548]; NDN (BioGRID) [PMID 32529326].